Organism: Homo sapiens
Source: singleCellBase
Tissue: Epithelium

Markers, PMID 31428694 (3):
TCF4, ZEB1, ALDH1A1

Markers, PMID 31428694 (6):
- ALDH1A1 (aldehyde dehydrogenase 1 family member A1)
- ALDH1A3 (aldehyde dehydrogenase 1 family member A3)
- CD44 (CD44 molecule (IN blood group))
- ITGA6 (integrin subunit alpha 6)
- TCF4 (transcription factor 4)
- ZEB1 (zinc finger E-box binding homeobox 1)

Cell type: Stem cells, Epithelium
Subtypes: Stem-like cells
Papers: Single-cell landscape in mammary epithelium reveals bipotent-like cells associated with breast cancer risk and outcome
